Relations of Homo sapiens SLC17A3 in curated interaction databases, through Pathway Commons

SLC17A3 interacts with APPBP2 (HPRD) [PMID 16189514]; TAF1 (BIND) [PMID 12808131].